ESOPHAGEAL DISEASE
Homo sapiens, Enrichr library Jensen DISEASES Experimental 2025

Set type: genes associated with a disease
Resource: http://diseases.jensenlab.org/

Genes (182):
ABCC5, ACAD10, ADH1A, ADH1B, ADH1C, ADH6, ADH7, ALDH1A2, ALDH2, ANKRD27, ANP32A, AQP9, ARHGEF37, ASS1, ASZ1, ATP1B2, ATP2C2, BARX1, BLK, BRAP, C2, CAPN14, CASP10, CASP8, CCDC117,
CCDC71L, CCNY, CD68, CEP72, CFTR, CHEK2, CLIC6, CNEP1R1, COMP, CORO2B, COTL1, CRLF1, CRTC1, CSNK1A1, CTTNBP2, DNAH2, DNAJC18, DVL3, ECRG4, ECSCR, EFNB3, EHD3, EHMT2, EIF1, EIF2B5,
EIF4A1, ELP2, EMSY, EPG5, ETAA1, FAM120A, FAM120AOS, FKBP10, FLACC1, FOXP1, FXR2, GALNT14, GAP43, GAST, GATA4, GDF7, GJD4, HAP1, HEATR3, HECTD4, HMCN2, HS1BP3, HSCB, HSPA1A, HSPA1B,
HSPA1L, HTR3C, HTR3D, HTR3E, IGFBP2, IGFBP5, INSL6, JAK2, JUP, KHDRBS2, KLF13, KLHL10, KLHL26, LDAH, LRFN2, LSM2, MAPKAPK5, MAS1L, MEAK7, MOCOS, MPDU1, MSH5, MSRA, MZB1, NAA25,
NCBP1, NCK2, NCS1, NEU1, NOC3L, NT5C3B, NUDT19, OR10C1, OR11A1, OR12D2, OR12D3, OR14J1, OR2H1, OR5V1, P3H4, PDCD5, PDE4D, PLCE1, POLR2M, PROB1, PSMG2, PSTPIP2, PTPDC1, PTPN11, PTPN2,
RAB3C, RGS9BP, RPL37A, RPL39L, RPL6, RPRD1A, RUNX1, SAPCD1, SAT2, SENP3, SGSM2, SHBG, SIGLEC15, SLC14A1, SLC23A1, SLC39A6, SLC44A4, SLC9A3, SMG6, SMIM33, SOX15, SPATA24, SPESP1, SRR, ST6GAL1,
STING1, STRADB, TBC1D12, TDRD7, TENT4B, TMEM59L, TMOD1, TNFSF12, TNFSF13, TP53, TPPP, TRAFD1, TRAK2, TRPM1, TSLP, TSR1, TSTD2, TTC28, UBE2D2, UNC5CL, UXS1, VARS1, VWA7, WDR36, WNK2,
WNT2, WRAP53, XBP1, XKR6, ZBTB12, ZDHHC11B, ZNRF3
